Organism: Homo sapiens
Source: DSigDB
Evidence: approved drug, PubChem bioassay activity

Targets (2):
- NEU3 (neuraminidase 3): IC50 6.8 uM
- NEU2 (neuraminidase 2): IC50 16.0 uM; IC50 16.4 uM; Ki 17.0 uM

Compound: zanamivir
